Organism: Schizosaccharomyces pombe
Source: PomBase single-locus phenotype annotations

Genes whose perturbation gives this phenotype (1):
- atf1 (Atf-CREB family transcription factor Atf1): atf1delta (deletion, quantitative PCR) PMID:25122751

Further genes annotated to more specific terms (1):
- fkh2 (DNA-binding forkhead transcription factor Fkh2)

Phenotype: abnormal nucleosome positioning at stress response genes
A cellular process phenotype observed in the vegetative growth phase of the life cycle in which nucleosome positioning is abnormal near the promoter regions of genes that are expressed in response to stress. Nucleosome positioning is the ordering of successions of nucleosomes into regular arrays so that nucleosomes are positioned at defined distances from one another.
Identifier: FYPO:0003812
Synonyms: abnormal nucleosome positioning at stress response genes during vegetative growth; abnormal nucleosome spacing at stress response genes
Parent terms: is a abnormal nucleosome positioning at protein-coding gene
Child terms with annotated genes: increased nucleosome occupancy at CRE site (1); increased nucleosome occupancy at FLEX element (1)
